Structure: mitotic domain 10
Species: Drosophila melanogaster
Database: Alliance of Genome Resources curated wild-type expression
Description: The largest of the mitotic domains. Between 55 and 65 minutes after mitosis 14 the cells of this domain invaginate to create the ventral furrow.
Identifier: FBbt:00000069
Synonyms: mitotic domain delta14-10
Parent terms: is a mitotic domain; part of stage 8 embryo

Genes expressed here (3):
- His3: (embryonic stage 8, protein expression) PMID:15355790; (embryonic stage 8, RNA in situ) PMID:15355790
- mod (modulo): (embryonic stage 10, immunohistochemistry) PMID:1425581; (embryonic stage 9, immunohistochemistry) PMID:1425581; 1 more
- stg (string): (embryonic stage 8, in situ reporter) PMID:10101114; (embryonic stage 6, RNA in situ) PMID:10101114
